Disease: open-angle glaucoma
Species: Homo sapiens
Database: GenCC gene-disease validity submissions
Identifier: MONDO:0005338

Genes (3):
- EFEMP1 (EGF-like fibulin extracellular matrix protein 1): moderate (autosomal dominant, ClinGen) PMID:26162006 PMID:32476818
- MYOC (myocilin): definitive (autosomal dominant, ClinGen) PMID:9005853 PMID:9328473
- RAMP2 (receptor activity modifying protein 2): limited (autosomal dominant, Ambry Genetics); moderate (autosomal dominant, PanelApp Australia) PMID:31000793

Shown not to apply (1):
- TP53BP2 (tumor protein p53 binding protein 2): disputed evidence (autosomal dominant, ClinGen) PMID:28150229
